Organism: Candida albicans SC5314
Source: Gene Ontology annotations
Aspect: biological process
Evidence codes: IBA biological aspect of ancestor

Genes annotated directly: involved in, IBA (5):
CAALFM_CR04650WA, CAALFM_C204410WA, CAALFM_C406160WA, CAALFM_C305120CA, CAALFM_C704170WA

Further genes annotated to more specific terms (1):
- CAALFM_C301070CA (uncharacterized protein)

GO term: tubulin complex assembly
The aggregation and bonding together of alpha- and beta-tubulin to form a tubulin heterodimer.
Identifier: GO:0007021
Synonyms: tubulin assembly
Parent terms: is a protein-containing complex assembly
Child terms with annotated genes: post-chaperonin tubulin folding pathway (5)
